# MP_ABNORMAL_ABDOMINAL_FAT_PAD_MORPHOLOGY

Organism: Mus musculus
Source: MSigDB 2026.2.Mm, Mammalian Phenotype Ontology

any structural anomaly of the encapsulated adipose tissue in the abdomen

Members (251):
Slc5a10, Actb, Csf2, Agpat2, Trp53inp1, Pnpla2, Prdx3, Mapk8, Bbs2, Lhcgr, Vcpip1, Adig, Sprtn, Dhcr24, Pde3b, Tlr4, Nr1h4, Sertad2, Hif1an, Fgf21, Npffr2, Ceacam2, Npc1, Pla2g1b, Lipe,
Ace, Chrm3, Dok1, Pgf, Atp6ap2, Cdkn1a, Pik3r1, Pon3, Esr1, Plin3, Phf2, Cidec, Nucks1, Atp5if1, Ncor1, Sirt7, Dmd, Cyth3, Rxfp4, Ncoa3, Plin2, Lep, Abhd11, Kcnj11, Gpr61,
Id2, Bcat2, Ptpn11, Bscl2, Plscr3, Psip1, Ppa1, Hint2, Lmna, Lgr4, Nos3, Brs3, Sh3pxd2b, Sirt1, Mtfmt, Ccny, a, Ffar3, Arrdc3, Aqp7, G0s2, Ccl2, Plin1, C1qtnf1, Serpina3c,
Gpam, Mc4r, Tnn, Akr1b7, Pnrc2, Rapgef3, Slc2a4, Bag3, Gpr12, Fabp2, Klf3, Trib1, Tlr2, Prcp, Aida, Iah1, Plekhn1, Ncor2, Atxn2, Lpin1, Mss51, Lepr, Mlxipl, Cbl, Agtr2,
Clec2h, Cyp4x1, Pttg1, Kmt2b, Itprid2, Slc30a5, Sgms2, Ucp3, Tlr5, Pomc, C1ql4, Selenov, Pparg, Opa3, Eif4h, Eif4ebp1, Ppargc1b, Hgsnat, Pck1, Ppard, Socs2, Cebpa, Gnas, Leprot, Samd4,
Trpv1, Ppargc1a, Thra, Agpat1, Esrra, Tsn, Kbtbd2, Mstn, Prmt7, Oma1, Agt, Pitpna, Gt(ROSA)26Sor, Pik3c2g, Tnks, Mpzl3, Htr2c, Osmr, Pyy, Cyp19a1, Gcgr, Vgf, Mmp19, Cdkn1b, Khk,
Hsd11b1, Nr2c2, Ank2, Bbs12, Cebpb, Pcsk1, Ehd2, Lgals12, Angptl3, Insig1, Ntrk2, Maf1, Fhip2b, Or4m1, Arv1, Npr3, Ccdc92, Dnm3os, C1qtnf2, Ppara, Serpine1, Plaat3, Adipoq, Zeb1, Adrb2,
Brd2, Rln3, Vldlr, Gfra2, Apoe, Gpr45, Ghr, Acer1, Clcn3, Coprs, Ap1s2, Hdc, Fto, Adipor2, Retnlb, Rmi1, Lncenc1, Npy5r, Rps6kb1, Alkal2, Acot13, Unc5c, Slc27a5, Wrn, Zfp467,
Drd2, Rbl1, Gng3, Apol6, Plvap, Kdm3a, Prxl2a, Lipa, Tmem18, Sra1, Fshr, Wdr13, Prdx5, Crbn, Npy6r, Asah1, Zg16, Ptpn1, Terf2ip, Prkab1, Adrb3, Selenom, Cdkal1, Gpd2, Lpin2,
Ppp1r3g, Serpina12, Prlh, Tbc1d4, Fstl3, Mfap2, Adrm1, Rbm38, Prlr, Asap1, Sik3, Agtrap, Bub1b, Cav1, Ddit4l, Fmo5, Mbd5, Npy1r, Cspg4, Cebpd, Alkbh7, Dusp1, Retsat, Il1r1, Rcan2,
Gdf15

Exact source: MP:0000010
